# ITGB3BP

Organism: Homo sapiens
Source: miEAA, NPInter mature

microRNAs (15):
hsa-miR-103a-2-5p, hsa-miR-133b, hsa-miR-136-3p, hsa-miR-15b-5p, hsa-miR-16-1-3p, hsa-miR-195-3p, hsa-miR-338-3p, hsa-miR-424-5p, hsa-miR-433-3p, hsa-miR-487b-3p, hsa-miR-497-3p, hsa-miR-503-3p, hsa-miR-6835-3p, hsa-miR-876-5p, hsa-miR-9-5p
